Organism: Homo sapiens
Source: miEAA, GO Annotations indirect mature

microRNAs (10):
- hsa-miR-6778-3p
- hsa-miR-4762-5p
- hsa-miR-150-5p
- hsa-miR-328-5p
- hsa-miR-335-5p
- hsa-miR-423-5p
- hsa-miR-186-3p
- hsa-miR-3184-5p
- hsa-miR-4779
- hsa-miR-197-3p

microRNA set: motilin receptor binding (GO:0031788)
